Disease: Langer Mesomelic Dysplasia
Species: Homo sapiens
Database: Rat Genome Database disease ontology annotations
Identifier: DOID:9005842
Synonyms: Dyschondrosteosis Homozygous; Langer Mesomelic Dwarfism; Langer mesomelic dyspalsia; LANGER MESOMELIC DYSPLASIA SYNDROME; Langer type of mesomelic dwarfism; LMD
Parent terms: is a Growth Disorders; is a Mesomelic Dysplasia
Evidence codes: EXP inferred from experiment; IAGP association of genotype and phenotype

Genes annotated directly (1):
- SHOX (SHOX homeobox): EXP from CTD; IAGP from ClinVar; IAGP from OMIM; 3 more
